MicroRNA MIR3180 family (MIR3180)
Homo sapiens, HGNC gene groups

Identifier: HGNC group 1869
Parent terms: subgroup of MicroRNAs (MIR)

Members (5):
- MIR3180-4 (microRNA 3180-4)
- MIR3180-3 (microRNA 3180-3)
- MIR3180-2 (microRNA 3180-2)
- MIR3180-5 (microRNA 3180-5)
- MIR3180-1 (microRNA 3180-1)
